Organism: Homo sapiens
Source: miEAA, miRPathDB GO Cellular component mature

microRNAs (3):
hsa-miR-199a-5p, hsa-miR-9-5p, hsa-miR-335-5p

microRNA set: intrinsic component of plasma membrane
